Organism: Canis lupus familiaris
Source: Gene Ontology annotations
Aspect: cellular component
Evidence codes: IEA electronic annotation

Genes annotated directly (1):
- SPAG6: located in, IEA

GO term: sperm glycocalyx
The carbohydrate rich layer at the outermost periphery of a sperm cell.
Identifier: GO:0120238
Parent terms: is a glycocalyx
